EPO
Rattus norvegicus, Institute of Bioinformatics, Enrichment Map gene sets

Note: members projected from human orthologs

Genes (30):
Nos3, Ptpn11, Hcls1, Braf, Foxo4, Sh2b2, Crkl, Sgk1, Gsk3a, Map2k2, Syk, Mapk1, Stat5a, Jak2, Foxo1, Foxo3, Raf1, Stat3, Map2k1, Jun, Mapk3, Mtor, Irs2, Akt1, Epor,
Gab1, Vav1, Rps6ka5, Bad, Stat5b
